Gene set: SEMA5A-AS1
Species: Homo sapiens
Database: Enrichr library lncHUB lncRNA Co-Expression
Set type: genes whose expression correlates most with the named gene across public RNA-seq samples
Resource: https://amp.pharm.mssm.edu/lnchub/

Genes (100):
ACOX1, ADAM20, AFF4, ANKAR, ANKRD61, ARHGAP5, ARL13A, ASIC5, BIRC6, BRAF, BRWD1, CACUL1, CCSER1, CD200R1L, DGKH, DIP2C-AS1, DLEU7, FAM47A, FRYL, FSCB, FSIP2, GAN, GCNT7, GDAP2, GJA9,
GPR18, GPR52, GPR82, HERC4, INO80D, INTS6, INTU, IQCM, LCOR, LIMD1, MAP3K2, MBD5, MKLN1, N4BP2L2, NEBL, NFAT5, NHLRC2, NOPCHAP1, NUFIP2, OCLM, OR13H1, OR1J1, OR1J2, OR1N2, PBOV1,
PHC3, PHF6, POU5F2, PROX2, PRSS48, PTBP3, PUS7L, RBM12B, RC3H1, RO60, SHPRH, SLC60A2, SLC9C1, SMAD5, SPAM1, SPDYE1, SPDYE5, SUGT1, TAMM41, TAS2R13, TAS2R19, TAS2R20, TAS2R3, TAS2R30, TAS2R31,
TAS2R4, TAS2R46, TAS2R50, TBL1XR1, TEX47, TRIM13, TYW5, UBN2, UGGT2, UNC13C, USP45, VPS13A, WDR74, ZBTB37, ZNF117, ZNF124, ZNF283, ZNF451, ZNF460, ZNF518A, ZNF66, ZNF717, ZNF816-ZNF321P, ZNF891, ZNF91
